Endotoxin-Induced Uveitis
Rattus norvegicus, Rat Genome Database disease ontology annotations

An anterior uveitis caused by lipopolysacharride. May be experimentally induced in animals by systemic injection of bacterial lipopolysacharride.

Identifier: DOID:9008609
Synonyms: EIU
Parent terms: is a Acute Anterior Uveitis
Evidence codes: IDA direct assay; IEP expression pattern; ISO sequence orthology

Genes annotated directly (5):
- Akr1b1 (aldo-keto reductase family 1 member B1): treatment, IDA PMID:17898287
- Ccl2 (C-C motif chemokine ligand 2): treatment, IDA PMID:18087711
- Il1rn (interleukin 1 receptor antagonist): IEP PMID:7928184 | susceptibility, ISO PMID:22267332
- Serpinf1 (serpin family F member 1): IEP PMID:16368716
- Thbd (thrombomodulin): treatment, ISO PMID:22001200
